Organism: Homo sapiens
Source: Harmonizome dataset GeneRIF Biological Term Annotations
Set type: biological term
Association: gene-biological term associations from literature-supported statements describing functions of genes
Measurement: association by literature curation

Genes (160):
KCNK9, KCNA2, PTGIS, EDN1, ADRB2, KCNE1, KCNMA1, GOLGA3, SCN5A, OLIG2, NEWENTRY, SST, KCTD8, HIF1A, SLC12A2, KCNB1, P2RX7, CNTNAP2, KCNK5, KCNJ10, GJD2, GNB3, KCNIP3, LDLRAP1, RLS4,
CASR, NOL3, HSP90AA1, CAMK2A, KCND2, HDAC8, YWHAB, APLNR, KCNMB2, S100B, KCNE3, SGK1, ATP12A, SSTR2, KCNK1, KCNA3, MMP23A, NPPA, SCNN1B, KCNH7, ATP1B1, KCNAB2, INSR, EPO, NR5A1,
KCNA6, KCNC2, KCNQ2, KCNJ1, SLC22A4, SLC12A1, KCNJ5, CDKN1A, KCNJ4, KCND3, KCNH3, IL1RAP, KCNN4, SNCA, HSPA8, SCNN1G, KCNMB1, CAMP, CRP, KCNIP1, REST, DLG1, KCNH2, DEFB4A, KCNJ18,
SPATS2L, HMOX2, KCNIP2, KCNA1, ADD1, KCNK3, KIF5B, TERC, KCTD9, DPP10, ABCB1, KCNJ3, KCNJ2, ERG, KCNC3, EGF, IFIH1, KCNS3, ATP4B, ACAT1, DLG4, KCNE4, KCNJ13, APLN, LGI1,
KCNQ4, KCNQ1, MIR210, BACE1, KCNJ6, KCTD7, SMAD3, ABCC9, KCNN3, KCNK6, KCNK18, CFTR, KCNV2, CAV1, CTTN, KCMF1, PTK2, KCNK2, KCNC1, KCNG4, CALM1, KCNMB4, RELA, KCNC4, YARS1,
ADRA1B, FASLG, KCNA5, VSNL1, KCNIP4, ROCK1, SP1, PARN, THPO, WNK1, PRNP, GPER1, HBEGF, KCNJ12, KCNE2, ABCC8, SLC12A7, ACE2, FKBP8, CLCN2, KCNJ11, HTR1A, KCNA4, KCTD18, HTR2A,
RHOA, KCNK10, ADRA1D, KCNK4, KCNJ8, GCA, KCNH1, SNX27, GABBR1, KCNQ3

Set: potassium
